Neurotransmitter Receptor Localization To Postsynaptic Specialization Membrane (GO:0099645) BP
Homo sapiens, Enrichr library SynGO 2024

Set type: genes with a curated synaptic location or function
Resource: https://www.syngoportal.org/

Genes (27):
- ERBB4 (erb-b2 receptor tyrosine kinase 4)
- NPTX2 (neuronal pentraxin 2)
- DLG1 (discs large MAGUK scaffold protein 1)
- LHFPL4 (LHFPL tetraspan subfamily member 4)
- ADAM22 (ADAM metallopeptidase domain 22)
- NETO1 (neuropilin and tolloid like 1)
- NPTXR (neuronal pentraxin receptor)
- DLG2 (discs large MAGUK scaffold protein 2)
- GPSM2 (G protein signaling modulator 2)
- RAPSN (receptor associated protein of the synapse)
- GNAI1 (G protein subunit alpha i1)
- VWC2 (von Willebrand factor C domain containing 2)
- CACNG2 (calcium voltage-gated channel auxiliary subunit gamma 2)
- NRXN3 (neurexin 3)
- GPHN (gephyrin)
- LGI1 (leucine rich glioma inactivated 1)
- CACNG7 (calcium voltage-gated channel auxiliary subunit gamma 7)
- C1QL3 (complement C1q like 3)
- ERBB2 (erb-b2 receptor tyrosine kinase 2)
- DLG4 (discs large MAGUK scaffold protein 4)
- GIT1 (GIT ArfGAP 1)
- C1QL2 (complement C1q like 2)
- CNIH3 (cornichon family AMPA receptor auxiliary protein 3)
- OLFM2 (olfactomedin 2)
- NPTX1 (neuronal pentraxin 1)
- NETO2 (neuropilin and tolloid like 2)
- CACNG3 (calcium voltage-gated channel auxiliary subunit gamma 3)
